Abhydrolase 1
Homo sapiens, Enrichr library Pfam Domains 2019

Set type: genes whose proteins contain a domain or belong to a family
Resource: https://pfam.xfam.org/

Genes (22):
- ABHD1 (abhydrolase domain containing 1)
- ABHD10 (abhydrolase domain containing 10, depalmitoylase)
- SERHL (serine hydrolase like (pseudogene))
- EPHX2 (epoxide hydrolase 2)
- LIPM (lipase family member M)
- ABHD16A (abhydrolase domain containing 16A, phospholipase)
- ABHD4 (abhydrolase domain containing 4, N-acyl phospholipase B)
- LIPF (lipase F, gastric type)
- LIPK (lipase family member K)
- ABHD5 (abhydrolase domain containing 5, lysophosphatidic acid acyltransferase)
- ABHD16B (abhydrolase domain containing 16B)
- SPG21 (SPG21 abhydrolase domain containing, maspardin)
- ABHD2 (abhydrolase domain containing 2, acylglycerol lipase)
- LIPA (lipase A, lysosomal acid type)
- BPHL (biphenyl hydrolase like)
- ABHD6 (abhydrolase domain containing 6, acylglycerol lipase)
- SERHL2 (serine hydrolase like 2)
- ABHD8 (abhydrolase domain containing 8)
- EPHX4 (epoxide hydrolase 4)
- LIPN (lipase family member N)
- ABHD3 (abhydrolase domain containing 3, phospholipase)
- MEST (mesoderm specific transcript)
